# positive regulation of cell cycle G1/S phase transition (GO:1902808)

Organism: Homo sapiens
Source: miEAA, GO Annotations indirect mature

microRNAs (394):
hsa-let-7a-5p hsa-let-7b-5p hsa-let-7c-5p hsa-let-7d-5p hsa-let-7e-5p hsa-let-7f-5p hsa-let-7g-5p hsa-let-7i-5p hsa-miR-100-5p hsa-miR-101-3p hsa-miR-101-5p hsa-miR-103a-3p hsa-miR-106b-3p hsa-miR-106b-5p hsa-miR-10a-5p hsa-miR-1178-3p hsa-miR-1182 hsa-miR-1183 hsa-miR-1224-3p hsa-miR-1226-3p hsa-miR-1236-3p hsa-miR-124-3p hsa-miR-124-5p hsa-miR-1249-3p hsa-miR-1249-5p
hsa-miR-125a-3p hsa-miR-125b-5p hsa-miR-126-3p hsa-miR-1260a hsa-miR-1260b hsa-miR-1262 hsa-miR-1275 hsa-miR-128-3p hsa-miR-1288-5p hsa-miR-129-5p hsa-miR-1292-3p hsa-miR-1294 hsa-miR-1296-3p hsa-miR-1296-5p hsa-miR-1299 hsa-miR-1304-3p hsa-miR-130b-5p hsa-miR-1321 hsa-miR-133b hsa-miR-137-3p hsa-miR-138-5p hsa-miR-139-5p hsa-miR-141-3p hsa-miR-144-3p hsa-miR-146a-3p
hsa-miR-146a-5p hsa-miR-146b-5p hsa-miR-149-3p hsa-miR-150-5p hsa-miR-151a-3p hsa-miR-155-5p hsa-miR-15a-5p hsa-miR-15b-5p hsa-miR-16-5p hsa-miR-17-5p hsa-miR-181b-2-3p hsa-miR-181b-3p hsa-miR-1827 hsa-miR-185-5p hsa-miR-186-5p hsa-miR-192-5p hsa-miR-193b-3p hsa-miR-193b-5p hsa-miR-195-5p hsa-miR-197-3p hsa-miR-199a-5p hsa-miR-19a-3p hsa-miR-19a-5p hsa-miR-19b-1-5p hsa-miR-19b-2-5p
hsa-miR-19b-3p hsa-miR-200a-3p hsa-miR-200b-3p hsa-miR-202-3p hsa-miR-2052 hsa-miR-20a-5p hsa-miR-20b-5p hsa-miR-214-3p hsa-miR-215-5p hsa-miR-216b-3p hsa-miR-217-5p hsa-miR-2276-3p hsa-miR-2276-5p hsa-miR-2355-5p hsa-miR-23b-3p hsa-miR-24-3p hsa-miR-25-3p hsa-miR-2682-3p hsa-miR-26a-5p hsa-miR-26b-5p hsa-miR-27a-3p hsa-miR-301a-5p hsa-miR-301b-5p hsa-miR-30a-5p hsa-miR-30d-5p
hsa-miR-3120-5p hsa-miR-3122 hsa-miR-3124-3p hsa-miR-3126-5p hsa-miR-3133 hsa-miR-3150b-3p hsa-miR-3155a hsa-miR-3155b hsa-miR-3170 hsa-miR-3179 hsa-miR-3194-5p hsa-miR-3202 hsa-miR-320a-3p hsa-miR-320c hsa-miR-324-5p hsa-miR-326 hsa-miR-335-5p hsa-miR-340-3p hsa-miR-342-3p hsa-miR-342-5p hsa-miR-34b-3p hsa-miR-361-3p hsa-miR-3613-3p hsa-miR-3663-5p hsa-miR-3667-3p
hsa-miR-3670 hsa-miR-3672 hsa-miR-3674 hsa-miR-3679-3p hsa-miR-371a-5p hsa-miR-371b-5p hsa-miR-372-5p hsa-miR-373-5p hsa-miR-378j hsa-miR-383-5p hsa-miR-3913-5p hsa-miR-3914 hsa-miR-3921 hsa-miR-3929 hsa-miR-3934-3p hsa-miR-3934-5p hsa-miR-3940-5p hsa-miR-412-3p hsa-miR-424-5p hsa-miR-425-3p hsa-miR-4251 hsa-miR-4256 hsa-miR-4270 hsa-miR-4284 hsa-miR-429
hsa-miR-4294 hsa-miR-432-3p hsa-miR-4323 hsa-miR-4328 hsa-miR-4420 hsa-miR-4422 hsa-miR-4427 hsa-miR-4433a-3p hsa-miR-4433b-3p hsa-miR-4438 hsa-miR-4441 hsa-miR-4448 hsa-miR-4452 hsa-miR-4458 hsa-miR-4476 hsa-miR-4478 hsa-miR-4481 hsa-miR-4485-5p hsa-miR-4496 hsa-miR-4500 hsa-miR-4507 hsa-miR-450a-1-3p hsa-miR-4510 hsa-miR-4524a-3p hsa-miR-4524b-3p
hsa-miR-4525 hsa-miR-4527 hsa-miR-4635 hsa-miR-4639-3p hsa-miR-4649-3p hsa-miR-4651 hsa-miR-4653-5p hsa-miR-4659a-3p hsa-miR-4659b-3p hsa-miR-4664-5p hsa-miR-4665-5p hsa-miR-4676-5p hsa-miR-4680-3p hsa-miR-4701-3p hsa-miR-4703-3p hsa-miR-4710 hsa-miR-4717-3p hsa-miR-4722-5p hsa-miR-4723-5p hsa-miR-4728-5p hsa-miR-4733-5p hsa-miR-4738-3p hsa-miR-4739 hsa-miR-4745-5p hsa-miR-4747-5p
hsa-miR-4750-3p hsa-miR-4756-5p hsa-miR-4768-3p hsa-miR-4768-5p hsa-miR-4778-3p hsa-miR-4781-3p hsa-miR-4782-5p hsa-miR-4784 hsa-miR-4797-5p hsa-miR-4802-3p hsa-miR-484 hsa-miR-485-5p hsa-miR-495-3p hsa-miR-497-5p hsa-miR-498-5p hsa-miR-5003-3p hsa-miR-5010-5p hsa-miR-504-5p hsa-miR-5089-5p hsa-miR-5187-3p hsa-miR-518c-5p hsa-miR-5196-5p hsa-miR-519d-3p hsa-miR-521 hsa-miR-532-3p
hsa-miR-539-5p hsa-miR-542-3p hsa-miR-548a-5p hsa-miR-548ab hsa-miR-548ad-5p hsa-miR-548ae-3p hsa-miR-548ae-5p hsa-miR-548ah-3p hsa-miR-548aj-3p hsa-miR-548ak hsa-miR-548am-3p hsa-miR-548am-5p hsa-miR-548ap-5p hsa-miR-548aq-3p hsa-miR-548aq-5p hsa-miR-548ar-5p hsa-miR-548as-5p hsa-miR-548au-5p hsa-miR-548ay-5p hsa-miR-548b-5p hsa-miR-548bb-5p hsa-miR-548c-5p hsa-miR-548d-5p hsa-miR-548h-5p hsa-miR-548i
hsa-miR-548j-3p hsa-miR-548j-5p hsa-miR-548o-5p hsa-miR-548w hsa-miR-548x-3p hsa-miR-548y hsa-miR-552-3p hsa-miR-556-5p hsa-miR-5585-3p hsa-miR-5586-3p hsa-miR-5589-3p hsa-miR-559 hsa-miR-5683 hsa-miR-5688 hsa-miR-5691 hsa-miR-5692a hsa-miR-5698 hsa-miR-570-3p hsa-miR-5706 hsa-miR-575 hsa-miR-603 hsa-miR-6076 hsa-miR-608 hsa-miR-6085 hsa-miR-6127
hsa-miR-6128 hsa-miR-6129 hsa-miR-6130 hsa-miR-6131 hsa-miR-6133 hsa-miR-615-3p hsa-miR-616-5p hsa-miR-619-5p hsa-miR-625-5p hsa-miR-626 hsa-miR-634 hsa-miR-635 hsa-miR-6503-5p hsa-miR-6504-3p hsa-miR-6506-5p hsa-miR-651-5p hsa-miR-6512-3p hsa-miR-6513-5p hsa-miR-6515-3p hsa-miR-661 hsa-miR-665 hsa-miR-6717-5p hsa-miR-6720-5p hsa-miR-6726-3p hsa-miR-6732-3p
hsa-miR-6734-3p hsa-miR-6736-5p hsa-miR-6737-5p hsa-miR-6741-3p hsa-miR-6742-3p hsa-miR-6742-5p hsa-miR-6746-5p hsa-miR-6747-5p hsa-miR-6750-5p hsa-miR-6753-3p hsa-miR-6754-3p hsa-miR-6754-5p hsa-miR-6759-3p hsa-miR-6760-3p hsa-miR-6768-5p hsa-miR-6771-5p hsa-miR-6774-5p hsa-miR-6776-5p hsa-miR-6780a-3p hsa-miR-6781-3p hsa-miR-6785-5p hsa-miR-6793-3p hsa-miR-6794-3p hsa-miR-6797-3p hsa-miR-6797-5p
hsa-miR-6802-3p hsa-miR-6805-3p hsa-miR-6807-3p hsa-miR-6808-5p hsa-miR-6809-3p hsa-miR-6812-5p hsa-miR-6813-5p hsa-miR-6814-5p hsa-miR-6817-3p hsa-miR-6819-5p hsa-miR-6822-5p hsa-miR-6826-5p hsa-miR-6833-3p hsa-miR-6834-5p hsa-miR-6835-3p hsa-miR-6838-5p hsa-miR-6839-3p hsa-miR-6839-5p hsa-miR-6846-3p hsa-miR-6849-3p hsa-miR-6855-5p hsa-miR-6856-3p hsa-miR-6858-3p hsa-miR-6859-3p hsa-miR-6864-3p
hsa-miR-6865-3p hsa-miR-6870-5p hsa-miR-6873-3p hsa-miR-6875-3p hsa-miR-6875-5p hsa-miR-6876-3p hsa-miR-6876-5p hsa-miR-6881-3p hsa-miR-6883-5p hsa-miR-6884-5p hsa-miR-6890-3p hsa-miR-6890-5p hsa-miR-6893-5p hsa-miR-708-5p hsa-miR-7106-5p hsa-miR-7107-3p hsa-miR-7110-3p hsa-miR-7111-3p hsa-miR-7111-5p hsa-miR-7151-3p hsa-miR-7153-5p hsa-miR-7160-5p hsa-miR-744-5p hsa-miR-759 hsa-miR-765
hsa-miR-766-3p hsa-miR-766-5p hsa-miR-7702 hsa-miR-7845-5p hsa-miR-8053 hsa-miR-8055 hsa-miR-8065 hsa-miR-8485 hsa-miR-873-3p hsa-miR-875-3p hsa-miR-877-3p hsa-miR-887-5p hsa-miR-9-3p hsa-miR-921 hsa-miR-92a-3p hsa-miR-92b-3p hsa-miR-93-5p hsa-miR-940 hsa-miR-98-5p
